protein kinase regulator activity
Candidozyma auris, Gene Ontology annotations

Modulates the activity of a protein kinase, an enzyme which phosphorylates a protein.

Identifier: GO:0019887
Parent terms: is a kinase regulator activity
Child terms with annotated genes: protein kinase inhibitor activity (1); cAMP-dependent protein kinase regulator activity (2); cyclin-dependent protein kinase regulator activity (5); protein kinase activator activity (10)
Aspect: molecular function
Evidence codes: IEA electronic annotation

Genes annotated directly (2):
- CJI97_001659: enables, IEA
- CJI97_001512: enables, IEA

Further genes annotated to more specific terms (14):
- B9J08_005250
- B9J08_003856
- B9J08_001636
- B9J08_003589
- B9J08_002088
- CJI97_003187
- CJI97_002874
- B9J08_003115
- B9J08_000269
- B9J08_001094
- B9J08_001562
- BCY1 (cAMP-dependent protein kinase regulatory subunit BCY1)
- B9J08_003206
- B9J08_002048
